Organism: Dictyostelium discoideum
Source: Gene Ontology annotations
Aspect: molecular function
Evidence codes: IBA biological aspect of ancestor; IEA electronic annotation

Genes annotated directly (3):
- DDB_G0269788: enables, IEA; IBA
- DDB_G0270946: enables, IEA; IBA
- DDB_G0279611 (sterol desaturase family protein): enables, IBA

GO term: C-4 methylsterol oxidase activity
Catalysis of the reaction: 4,4-dimethyl-5alpha-cholest-7-en-3beta-ol + 6 Fe(II)-[cytochrome b5] + 5 H+ + 3 O2 = 4alpha-carboxy-4beta-methyl-5alpha-cholest-7-ene-3beta-ol + 6 Fe(III)-[cytochrome b5] + 4 H2O.
Identifier: GO:0000254
Synonyms: 4-methylsterol oxidase activity
Parent terms: is a oxidoreductase activity, acting on paired donors, with incorporation or reduction of molecular oxygen, another compound as one donor, and incorporation of one atom of oxygen
